Organism: Homo sapiens
Source: ChEA3 tissue library, breast
Content: genes co-expressed with the factor in samples of this tissue

Co-expressed genes (300):
CATIP, RP11-402K9.1, USP49, DUX4L26, FER1L5, ECM1P1, ZSCAN5C, RBM22P5, PDCD6IPP2, DLGAP3, KIAA0586, GNL2P1, AC005034.2, SPAG11A, CCER1, DUX4L17, WIZP1, CA10, RGS8, H2BW2, RP11-270M14.1, RP11-692E14.1, RESP18, JAKMIP2, GXYLT1P4,
RP11-211N8.6, AC027612.1, B3GNT6, ST7L, MTND6P19, CEACAM16, TRPC7, LL22NC03-22A12.9, RP11-314N2.2, ADRB3, ATG14, DUX4L37, MTCYBP19, BECN2, AARS1P1, RP11-339B21.8, CTC-425K20.1, CICP26, RP11-166N6.1, LL22NC03-48A11.14, KRTAP9-7, RP11-560A7.1, RP11-182E14.1, SLC25A3P1, FDPSP8,
RP11-231I13.2, AC008746.10, RP11-192B18.1, RP11-452D2.1, CCT8L2, SOCS2P1, RP11-486E2.1, RP11-162O12.1, UNC93B2, OR6K6, OR10AH1P, RP11-26C10.1, NT5C1A, PLA2G5, KRT8P27, HAUS8P1, CICP5, RP11-196G18.1, AC068042.1, CTD-2533K21.2, RP11-81A22.5, OR4C3, RP11-541H12.1, CTD-3187F8.12, UNC93B8,
RP1-48J14.1, RP11-12P19.2, RP11-147K6.1, KRTAP6-1, OR51F1, RP11-815I9.3, STK25P1, GU182352.1, ATP5PBP6, RP11-174E22.2, OR5D18, RP11-552O4.2, KY, NANOGP7, CEACAM21, AC009892.2, IGLVIVOR22-2, ST6GALNAC6, HMGN1P32, AC005255.5, CT47A6, SDCBP2P1, OR6Q1, CEP43, TRIM7,
CABP2, RCC2P8, GS1-466O4.3, PVALEF, PLEKHG5, BEND5, RP11-66N11.6, RP13-177J6.3, TRPC3, AC008694.3, PRSS46P, RP13-254B10.1, OR3A3, DUX4L27, ADGRA1, FKBP4P2, FAM166AP4, RP11-312J18.7, CCT8L1P, NR2E3, TMED10P2, SLC22A13, SLC17A8, GAS2L1, CLCNKB,
CIMAP1D, OR4C45, AMMECR1LP1, EXOSC4, LIN28AP2, CTC-339O9.2, ST13P11, REN, PRDX2P1, RPL23AP14, UGT1A13P, SCTR, OR4A15, TECTA, RP11-820I16.2, RP11-335L23.2, RP11-235P11.1, HMGN2P28, RP1-102E24.6, RP11-591L14.1, AXIN1, RP11-188C12.2, IZUMO4, ACE3P, HLA-DQB3,
COX15, RP11-106M3.2, SLC31A1P1, YPEL5P1, SOAT2, SYN2, DUX4L34, RP11-15G8.1, BOLL, RSBN1, IGLV2-28, DUX4L35, OR11I1P, RP11-481L19.2, ASPG, HINT2P1, RP11-718M20.5, MOG, RP11-281P11.1, NOP56P2, RPL36AP39, PPP2R3B, AC016700.4, RP11-568G11.5, SLC25A6P5,
KRT18P50, FAM166AP7, ZBTB8A, CFAP74, CCIN, OR52H1, RPS4XP1, VSTM5, RP11-322N21.2, PIWIL1, AC139143.2, GSTO3P, WBP1LP7, RP11-1081L13.5, NOS1, GS1-124K5.9, RP1-52J10.9, KB-1517D11.2, NALF2, RP11-501H19.2, C1QL1P1, OR9G1, OR1K1, OR6B1, ABHD17AP8,
RP11-872D17.8, MBOAT4, CCDC200, TMEM198, OR3A2, HTR3A, EFCAB14P1, CTD-3051L14.14, PSMC1P3, CLDN17, SLC10A2, RP11-291C6.1, SLC4A3, CH507-254M2.5, MAF1, USP17L4, MYLK2, KRT8P42, RNF222, AC093724.2, KIF25, OR13E1P, FGFR3P1, GALR2, ELOCP24,
ATP6V0CP1, RP11-626I20.1, POU2AF1, RP11-76N22.1, AC092610.12, KRT33B, KRT78, BICD1P1, TMEM145, RP11-21I4.2, ABHD12B, GEMIN8P2, EXOC7P1, LIPT1, OR4C10P, CMB9-22P13.1, PPIAP13, RP3-431P23.2, FADS6, PRRT1, KCP, MAPKAPK2, RP11-46A10.6, RP11-478C6.1, PHF2P2,
RP11-80F22.8, NOS2P3, MKRN2OS, KRI1, AC091813.2, TRIM51FP, OR7E46P, MYL6BP1, WI2-2118C23.2, CLVS1, NTF3, BTBD17, C15orf40, FAM227B, SNX31, AC008268.2, PSMC1P6, AC023491.2, GNGT2, MARK2P15, TRBV7-3, VPS16, VPREB1, CD209, GABRR1,
ADGRF3, ZNF705D, ULK4P2, THRA, RPL7L1P11, PDZD7, ZNF362, CAV3, CHEK2P2, MROH4P, RP3-461F17.2, TMEM151B, RXFP3, CHRFAM7A, RCBTB2P1, CCDC62, AC103563.7, RP11-415D17.1, DUOX2, WDR93, RP11-88I21.1, RP11-309L24.6, RP11-434D2.10, RPS3AP50, RP11-51E20.1

Transcription factor: RFX4 (regulatory factor X4)
